# positive regulation of B cell proliferation (GO:0030890)

Organism: Rattus norvegicus
Source: miEAA, GO Annotations indirect mature

microRNAs (10):
- rno-miR-1-3p
- rno-miR-127-3p
- rno-miR-128-3p
- rno-miR-15b-5p
- rno-miR-16-5p
- rno-miR-181c-5p
- rno-miR-199a-5p
- rno-miR-21-5p
- rno-miR-27a-3p
- rno-miR-34a-5p
